Transcription factor: ZBTB3 (zinc finger and BTB domain containing 3)
Species: Homo sapiens
Database: ChEA3 tissue library, osteoblast
Content: genes co-expressed with the factor in samples of this tissue

Co-expressed genes (300):
RP11-98J23.1, RP11-467I20.4, EFCAB12, CCL16, HMGB1P23, CIAO2AP1, NDUFB9P1, DNM1P51, INSL6, RP11-384L8.2, ARHGAP15, ERVW-1, ZNF385C, ADH4, SERPINA10, CD6, DIPK2B, CFAP69, ADAM32, RP11-124L9.2, RP11-974F13.5, ZSWIM1, RP11-9J18.1, NOL9, FBXO15,
RP11-455G16.1, SFT2D2, NXNL2, SLC1A6, ANKRD36BP2, C10orf53, AC084290.2, RP11-1023L17.2, ASPA, ERVFRD-1, CTCFL, RP11-386I23.1, AP3B2, FGF13, MEGF11, GOLGA2P5, HMGN1P12, RP11-749H20.3, RP11-320P11.1, ZNF124, RPS2P44, EYS, ZNF429, ONECUT3, SMAD2,
NRSN1, RP11-1J11.1, EFCAB3, DIP2C-AS1, MARCKSL1P2, AC008072.1, ZNF562, FCRL5, GUSBP2, PCDHGB8P, DELEC1, COX5BP3, FYB2, SLC60A2, ODAD1, CTD-2017C7.3, MPV17L, OTUD4P1, H2BC15, HTRA4, ELOA3P, ZNF557, SULT1C5P, KCNV1, ZNF8,
SMIM5, RP11-226E21.4, TMEM236, LHFPL5, B4GALNT2, RP11-452D2.2, SLC25A39P1, TOR1AIP2, AC007327.6, AC003989.4, ACSM2A, PATE4, SPATA6L, GTF2IP7, POU5F2, ZNF670-ZNF695, TAC4, GPR137C, TTC16, ANKRD30BL, C4BPB, H2AC19, PCCA, RP1-102G20.4, PPEF2,
ZNF483, ANKRD20A19P, CTB-159G17.4, APOL4, ANXA13, PDE6A, RP11-384B12.2, CCDC169, PLEKHA5, HNRNPA1P76, ZNF442, RP11-346C16.6, EML2, ZBP1, YBX1P7, PEX26, SLC22A25, TNRC6B, PLCG2, INMT, TRAPPC3L, ABCA9, EIF4B, CSMD3, AKR1B15,
ZNF500, TMC2, OFD1P17, H1-4, H2BC7, AC005086.3, VNN3P, POU5F1P5, FAM47E, LECT2, CHP2, ZNF490, RP5-1063M23.3, RP11-252A24.2, RP11-176H8.1, PM20D1, POMK, PRR13P1, IGFL4, H3C10, PRR4, RP11-475E11.2, ZNF460, NOTCH2NLA, RTL1,
H4C5, TAS2R9, PLA2G10, FABP5P5, RGSL1, RP11-666A8.11, EML6, AC016549.1, H3C15, H3C14, ELOBP4, H2AC20, RP11-410C4.2, RP13-461N9.2, RP11-32P22.1, PLLP, H4C2, HLA-Z, H4C16, RP11-680G24.4, MRPS21P7, RIMBP3C, ALDH6A1, DNAJC19P6, RAB37,
RP4-777G9.1, H1-5, SLC25A47P1, PCNAP1, KAT7, TRAJ5, RP1-34B20.21, ILF2P1, SLC28A2, FAM204CP, OR52D1, RPL17P17, GPR22, RP11-47F1.1, OR10AA1P, AC074375.1, STK31, MCCD1, DNAH7, FER1L5, RP3-453I5.2, HSBP1P1, NCMAP, H4C4, RPL36AP48,
FAM186A, RP11-397P13.6, STON2, SNRPGP18, RP11-482L11.1, PHB1P2, RP1-27C22.1, CTD-2008O4.1, LCLAT1, RP11-307N16.6, PSAPL1, OR11A1, HRNR, KCNJ13, H4C3, RP11-5N19.3, MS4A6A, RP11-277I20.2, RP11-3K24.3, RORC, COX18, ATP5MGL, LARP4P, COX6CP15, RP11-272L13.2,
MAGI2, RYKP1, ACSBG1, CAPS2, H2BC3, DAOA, KRT18P31, STMND1, RP11-351O1.4, USP3, AC011242.5, IPO8P1, TIGD1, H2AC15, ZNF430, ANKLE1, CEP295NL, H2AC7, RP11-8L18.3, OMG, CHCHD4P5, RP11-201O14.1, SPATA17, GALR1, ZNF765,
RP11-420B22.2, ANKUB1, IGHV2-5, H4C6, NFU1P2, RP11-2J18.1, APOBEC4, ASB4, RP11-154D3.1, RP11-631M6.3, H2AC21, TRAPPC2P2, KCNE1, IQCF3, SNX2P2, CTD-2381F24.1, MARK2P8, RPL3P6, IGKV1-5, CXCR3, MTRNR2L10, OR7E13P, HLA-DPB2, CTD-2311M21.2, ACSM3,
RP11-162A12.3, RP11-272L13.4, AC004945.1, RP11-532F6.2, RP11-81B10.2, ZNF233, RPS16P5, AGO3, FMO3, MRPL37P1, RDH16, RELL1, TAS2R8, IGSF6, PHF3, ZNF426, SMG1P1, NPAP1, RP11-453N18.1, SLC35E2A, UHRF2P1, RPS20P15, RP11-170N16.2, TEX9, CYB5R4
